# aspergillosis

Organism: Drosophila melanogaster
Source: Alliance of Genome Resources disease annotations
Evidence codes: IEA electronic annotation

An opportunistic mycosis that involves a spectrum of diseases of humans and animals caused by members of the genus Aspergillus infecting lungs, brain, kidney, heart, bone, eyes, sinuses, skin and gastrointestinal tract. It is a serious illnesses in people with a weakened immune system.

Associated genes (11):
- CG14866 (uncharacterized protein): implicated via orthology, IEA based on CD209 (Hsa)
- Cht10 (Chitinase 10): implicated via orthology, IEA based on CHIT1 (Hsa)
- Cht11 (Chitinase 11): implicated via orthology, IEA based on CHIT1 (Hsa)
- Cht7 (Chitinase 7): implicated via orthology, IEA based on CHIT1 (Hsa)
- Cht8 (Chitinase 8): implicated via orthology, IEA based on CHIT1 (Hsa)
- lectin-24A (lectin-24A): implicated via orthology, IEA based on CD209 (Hsa)
- lectin-46Cb (lectin-46Cb): implicated via orthology, IEA based on CD209 (Hsa)
- Tehao (tehao): implicated via orthology, IEA based on TLR1 (Hsa), TLR6 (Hsa)
- tfc (triforce): implicated via orthology, IEA based on CD209 (Hsa)
- Tl (Toll): implicated via orthology, IEA based on TLR1 (Hsa), TLR6 (Hsa)
- Toll-9 (Toll-9): implicated via orthology, IEA based on TLR1 (Hsa), TLR6 (Hsa)

Further genes annotated to more specific terms (10):
- CG18659 (uncharacterized protein)
- Cht2 (Chitinase 2)
- Cht4 (Chitinase 4)
- Cht5 (Chitinase 5)
- Cht9 (Chitinase 9)
- Cyp18a1 (Cytochrome P450 18a1)
- Cyp303a1 (Cytochrome P450 303a1)
- Cyp304a1 (Cytochrome P450 304a1)
- Cyp305a1 (Cytochrome P450 305a1)
- Idgf1 (Imaginal disc growth factor 1)

Identifier: DOID:13564
Synonyms: aspergilloses; infection due to Aspergillus
Parent terms: is a allergic disease; is a opportunistic mycosis; is a Fungal Lung Diseases; is a Hyalohyphomycosis
Child terms with annotated genes: invasive aspergillosis (19)
